Cell type: Enteroendocrine cell, Colon
Species: Homo sapiens
Database: CellMarker 2.0
Cell Ontology: CL:0000164
Papers: Single-cell transcriptome analysis reveals differential nutrient absorption functions in human intestine. The Journal of experimental medicine 2019 (PMID 31753849) | Decreased Colonic Activin Receptor-Like Kinase 1 Disrupts Epithelial Barrier Integrity in Patients With Crohn's Disease. Cellular and molecular gastroenterology and hepatology 2020 (PMID 32561494)
Tissue: Colon
Condition: normal

Marker genes (5):
- CHGA (chromogranin A): experiment (PMID 31753849, 32561494)
- CPE (carboxypeptidase E): experiment (PMID 31753849)
- PYY (peptide YY): experiment (PMID 31753849)
- CHGB (chromogranin B): experiment (PMID 31753849)
- NEUROD1 (neuronal differentiation 1): experiment (PMID 31753849)
